Organism: Mus musculus
Source: Mouse Genome Informatics, Mammalian Phenotype annotations of single-gene genotypes

Genes whose perturbation gives this phenotype (1):
- Vegfc (vascular endothelial growth factor C): Vegfc<tm1Ali>/Vegfc<+> PMID:14634646; Vegfc<tm1Ali>/Vegfc<+> PMID:18519586

Phenotype: lymphatic vessel hypoplasia
decrease in the number of normal cells in normal arrangement in the lymphatic vessels, typically resulting in decreased size
Identifier: MP:0031440
Synonyms: hypoplastic lymphatic vessel; hypoplastic lymphatic vessels
Parent terms: is a small lymphatic vessel
